# MP:0000436 abnormal head movements

Organism: Mus musculus
Source: Enrichr library MGI Mammalian Phenotype 2017
Set type: genes associated with a phenotype

Genes (9):
- Myo7a (myosin VIIA)
- Lrp6 (low density lipoprotein receptor-related protein 6)
- Otc (ornithine transcarbamylase)
- Pex2 (peroxisomal biogenesis factor 2)
- Cacnb4 (calcium channel, voltage-dependent, beta 4 subunit)
- Psap (prosaposin)
- Grid2 (glutamate receptor, ionotropic, delta 2)
- Neurod1 (neurogenic differentiation 1)
- Vangl2 (VANGL planar cell polarity 2)
